# definitive hemopoiesis

Organism: Homo sapiens
Source: Harmonizome dataset GO Biological Process Annotations 2025
Set type: biological process
Association: gene-biological process associations from curated gene annotations
Measurement: association by literature curation

A second wave of blood cell production that, in vertebrates, generates long-term hemopoietic stem cells that continously provide erythroid, myeloid and lymphoid lineages throughout adulthood. (Gene Ontology, GO_0060216)

Genes (7):
TGFBR3, CDK5RAP3, LYL1, MFAP5, HIPK1, TEK, ZFP36L2

Link: http://amigo.geneontology.org/amigo/term/GO:0060216
